Organism: Homo sapiens
Source: Harmonizome
Statements describing functions of genes distilled from biomedical publications

MTOR, UPF2 (frb)
ITGAD, ITGAM (anticd11d)
LDLR, PCSK9 (wtectodomainldlr)
SNAP23, SNAPIN, VAMP3 (synaptosomalassociated)
ACE, ACTN3, ADIPOQ, INS, MSTN (jump)
ALPL, PAX9 (crown; A cell projection that forms at the site of macropinocytosis, a form of endocytosis that results in the uptake of relatively large amounts of extracellular fluid. The macropinocytic cup membrane selectively excludes certain proteins, such as H36 or PM4C4 in Dictyostelium, and the underlying cytoskeleton is enriched in F-actin and coronin. (Gene Ontology, GO_0070685))
IGF1, IGF1R, MATK (ctks)
TNNI3, TNNT2 (nonemergent)
TRAF3, ZMYND11 (bs69mediated)
IFIT3, MAVS, TBK1 (ifit3; interferon-induced protein with tetratricopeptide repeats 3.  (NCBI Entrez Gene Database, 3437))
JAG1, NFKB1 (jag1expressing)
IL10, IL20, IL24, IL6, JAK1, STAT1 (jak1statactivating)
DFFB, MAPT, TPPP (polyanions)
KCNH2, KCNQ1 (pr397w)
CASQ1, CASQ2 (csq1)
CASR, SAR1A (sar1dependent)
SKI, SLAMF1 (vski)
FMR1, SMN1, SMNDC1, TDRD3 (tdrd3; tudor domain containing 3.  (NCBI Entrez Gene Database, 81550))
ADIPOQ, LCN2 (troughs)
AK1, EFHD2, GSK3B, MAPT, PRKAA1 (taumediated)
ASNS, ATP5PF, DDIT3, NPTX2 (narp)
HIF1A, HIF1AN (fih1dependent)
CXCL12, TGFB1 (tgfbeta1controlled)
CLDN5, CXCL12, CXCR4, IFNB1, NRAS (bmecs)
ARRDC1, WWP1 (arrdc1; arrestin domain containing 1.  (NCBI Entrez Gene Database, 92714))
SCGB1D2, SCGB2A1, SCGB2A2 (lipb)
BMI1, FOXG1, MBL2 (mbs)
CDKN2A, ISOC2 (isoc2; isochorismatase domain containing 2.  (NCBI Entrez Gene Database, 79763))
APOBEC3B, BAX (retargets)
CTTN, P4HB, TPM4 (pdia)

Collection: GeneRIF Biological Term Annotations
